# HOXB6 (homeobox B6)

Organism: Homo sapiens
Source: ChIP-Atlas target genes
Method: ChIP-seq peaks within 5 kb of the transcription start site, averaged over public experiments; at most 1,000 genes are listed

Genes ranked by mean peak score (138):
FRG2C, MTRNR2L1, WDR74, DUX4, ZNF595, FRG2, DNAJB4, COL23A1, GTPBP6, LOC102724652, CRYAA, FBXO11, MAMDC2, SIRT4, FZD5, USP17L22, USP17L20, H2BC11, H2AC11, TXNIP, NDUFAB1, DDIT4, USP17L5, USP17L30, USP17L29,
USP17L28, USP17L27, USP17L26, USP17L25, USP17L24, SMG7, POLDIP3, H2BC5, H1-4, H1-2, GAGE7, GAGE6, GAGE5, GAGE4, GAGE12I, GAGE12F, GAGE12B, MTRNR2L2, MSH3, DHFR, NUP214, FTH1, PPP6R3, H3-3B, UBC,
TRARG1, USP17L19, USP17L18, USP17L11, UBE4A, OPRL1, LKAAEAR1, GAGE2C, GAGE2B, GAGE2A, DDAH2, USP17L21, USP17L12, MTRNR2L8, ACTB, OPLAH, TMEM107, KDM6A, RGPD2, RGPD1, MTRNR2L6, AXDND1, POLR2J3, MTRNR2L10, CALCOCO2,
H4C11, HIC2, SRSF7, THAP7, EGR1, MSH4, HNRNPH1, GAGE1, SPATA9, RHOBTB3, MTRNR2L9, FCMR, H4C2, H3C2, ZNF367, PHF23, DVL2, H4C12, FUS, JMJD1C, TNPO3, PRDX1, MTFR2, MYL6, RAB30,
EXOSC6, NUP62, IL4I1, ATF5, PSMG1, TRMO, P2RX6, BAG6, APOM, NAT10, H4C3, H1-6, RBBP5, H4C1, STK40, SSBP1, PPP5D1P, CALM3, HMGA1, MRPL40, HIRA, TMEM164, TSPOAP1, PRAME, ZNF593,
C1orf232, NXF1, H3C12, H2BC17, H2AC17, PTPN6, C12orf57, WTAP, SOD2, CCNL1, TRUB2, COQ4, NUP155
